Organism: Homo sapiens
Source: Enrichr library Rare Diseases GeneRIF Gene Lists
Set type: genes associated with a disease
Resource: https://www.ncbi.nlm.nih.gov/gene/about-generif

Genes (9):
TGFB1, TNNT2, TGFBR3, TGFBR2, BMPR2, HTR2A, NPPB, TPH2, TGFBR1

Set: Eisenmenger syndrome
